Organism: Xenopus laevis
Source: Gene Ontology annotations
Aspect: molecular function
Evidence codes: ISS sequence or structural similarity

Genes annotated directly (1):
- xpr1.L (xenotropic and polytropic retrovirus receptor 1 L homeolog): enables, ISS

GO term: inositol hexakisphosphate binding
Binding to inositol hexakisphosphate.
Identifier: GO:0000822
Synonyms: InsP6 binding; IP6 binding
Parent terms: is a anion binding; is a alcohol binding
